# detection of phosphate ion

Organism: Arabidopsis thaliana
Source: Gene Ontology annotations
Aspect: biological process
Evidence codes: IDA direct assay

The series of events in which a phosphate ion stimulus is received by a cell and converted into a molecular signal.

Genes annotated directly (1):
- SIZ1 (DNA-binding protein with MIZ/SP-RING zinc finger, PHD-finger and SAP domain-containing protein): acts upstream of or within, IDA PMID:21156857

Identifier: GO:0010247
Synonyms: phosphate ion detection
Parent terms: is a detection of chemical stimulus
